# RNA polymerase II CTD heptapeptide repeat S2 kinase activity

Organism: Nakaseomyces glabratus CBS 138
Source: Gene Ontology annotations
Aspect: molecular function
Evidence codes: IEA electronic annotation

Catalysis of the reaction: ATP + RNA polymerase II large subunit CTD heptapeptide repeat (consensus YSPTSPS) = ADP + H+ + RNA polymerase II large subunit phosphoserine (position 2).

Genes annotated directly (1):
- CAGL0D02002g: enables, IEA

Identifier: GO:0140834
Synonyms: RNA polymerase II C-terminal domain S2 kinase activity
Parent terms: is a RNA polymerase II CTD heptapeptide repeat kinase activity
